Organism: Homo sapiens
Source: Harmonizome dataset HMDB Metabolites of Enzymes
Set type: metabolite
Association: protein-metabolite associations by manual literature curation
Measurement: association by literature curation

Genes (34):
- SLC27A1 (solute carrier family 27 member 1)
- CPT2 (carnitine palmitoyltransferase 2)
- APOA5 (apolipoprotein A5)
- LIPG (lipase G, endothelial type)
- LIPC (lipase C, hepatic type)
- MGLL (monoglyceride lipase)
- CEL (carboxyl ester lipase)
- DGAT2 (diacylglycerol O-acyltransferase 2)
- P4HB (prolyl 4-hydroxylase subunit beta)
- APOB (apolipoprotein B)
- CPT1A (carnitine palmitoyltransferase 1A)
- APOE (apolipoprotein E)
- PNLIPRP2 (pancreatic lipase related protein 2 (gene/pseudogene))
- MTTP (microsomal triglyceride transfer protein)
- LIPF (lipase F, gastric type)
- MOGAT1 (monoacylglycerol O-acyltransferase 1)
- LPL (lipoprotein lipase)
- PNLIP (pancreatic lipase)
- CD36 (CD36 molecule (CD36 blood group))
- CETP (cholesteryl ester transfer protein)
- PNPLA4 (patatin like domain 4, phospholipase and triacylglycerol lipase)
- CPT1B (carnitine palmitoyltransferase 1B)
- DGAT1 (diacylglycerol O-acyltransferase 1)
- LIPA (lipase A, lysosomal acid type)
- APOA4 (apolipoprotein A4)
- MOGAT2 (monoacylglycerol O-acyltransferase 2)
- PLB1 (phospholipase B1)
- MOGAT3 (monoacylglycerol O-acyltransferase 3)
- LIPE (lipase E, hormone sensitive type)
- CES1 (carboxylesterase 1)
- PNPLA3 (patatin like domain 3, 1-acylglycerol-3-phosphate O-acyltransferase)
- APOA1 (apolipoprotein A1)
- PNLIPRP1 (pancreatic lipase related protein 1)
- APOC3 (apolipoprotein C3)

Gene list: TG(18:1(9Z)/22:0/20:4(8Z,11Z,14Z,17Z))
Link: http://www.hmdb.ca/metabolites/HMDB49816
